# Right Aortic Arch MP:0004158

Organism: Mus musculus
Source: Enrichr library MGI Mammalian Phenotype Level 4 2024
Set type: genes associated with a phenotype
Resource: http://www.informatics.jax.org/

Genes (54):
- Dnah11 (dynein, axonemal, heavy chain 11)
- Zic2 (zinc finger protein of the cerebellum 2)
- Pitx2 (paired-like homeodomain transcription factor 2)
- Prrc2b (proline-rich coiled-coil 2B)
- Tbx1 (T-box 1)
- Chrd (chordin)
- Rpgrip1l (Rpgrip1-like)
- Ermp1 (endoplasmic reticulum metallopeptidase 1)
- Nprl3 (nitrogen permease regulator-like 3)
- Vegfa (vascular endothelial growth factor A)
- Jun (Jun proto-oncogene, AP-1 transcription factor subunit)
- Dnah5 (dynein, axonemal, heavy chain 5)
- Mks1 (MKS transition zone complex subunit 1)
- Invs (inversin)
- Plxnd1 (plexin D1)
- Atmin (ATM interactor)
- Dnaaf3 (dynein, axonemal assembly factor 3)
- Pdgfrb (platelet derived growth factor receptor, beta polypeptide)
- Mgrn1 (mahogunin, ring finger 1)
- Cfc1 (cryptic, EGF-CFC family member 1)
- Daw1 (dynein assembly factor with WDR repeat domains 1)
- Ap2b1 (adaptor-related protein complex 2, beta 1 subunit)
- Lrp2 (low density lipoprotein receptor-related protein 2)
- Rere (arginine glutamic acid dipeptide (RE) repeats)
- Ltbp1 (latent transforming growth factor beta binding protein 1)
- Nrp1 (neuropilin 1)
- Foxh1 (forkhead box H1)
- Lefty1 (left right determination factor 1)
- Cfap45 (cilia and flagella associated protein 45)
- Lama5 (laminin, alpha 5)
- Amn (amnionless)
- Psme4 (proteasome (prosome, macropain) activator subunit 4)
- Cited2 (Cbp/p300-interacting transactivator, with Glu/Asp-rich carboxy-terminal domain, 2)
- Tbc1d32 (TBC1 domain family, member 32)
- Fuz (fuzzy planar cell polarity protein)
- Frem2 (Fras1 related extracellular matrix protein 2)
- Mrtfb (myocardin related transcription factor B)
- Aldh1a2 (aldehyde dehydrogenase family 1, subfamily A2)
- Zic3 (zinc finger protein of the cerebellum 3)
- Ndst1 (N-deacetylase/N-sulfotransferase (heparan glucosaminyl) 1)
- MORC2
- Pcsk5 (proprotein convertase subtilisin/kexin type 5)
- Ift140 (intraflagellar transport 140)
- Tulp4 (TUB like protein 4)
- Megf8 (multiple EGF-like-domains 8)
- Gbx2 (gastrulation brain homeobox 2)
- Chtop (chromatin target of PRMT1)
- Vangl2 (VANGL planar cell polarity 2)
- Setd5 (SET domain containing 5)
- Hoxa1 (homeobox A1)
- Odad2 (outer dynein arm docking complex subunit 2)
- Prdm1 (PR domain containing 1, with ZNF domain)
- Cxcr4 (C-X-C motif chemokine receptor 4)
- Pigv (phosphatidylinositol glycan anchor biosynthesis, class V)
